TLX1 (T cell leukemia homeobox 1)
Homo sapiens, ChEA3 tissue library, skin

Content: genes co-expressed with the factor in samples of this tissue

Co-expressed genes (300):
GAGE13, ACY3, RP11-126O22.10, RP11-126O22.9, RP11-126O22.11, RP11-126O22.6, ALPI, RP11-126O22.4, ELK2BP, AC079776.6, C1QTNF8, KRT8P20, POM121L3P, CTD-2278I10.6, CYP4F27P, LCT, GUCA2A, RP11-320N7.1, VN1R13P, CDHR5, RP11-261C10.8, OR1R1, CYP2C19, RNF186, OR2R1P,
HSD3BP4, GAGE12H, KRT8P7, ABCG8, REG1B, CCL25, MEP1A, CDHR2, RP11-388G3.1, SLC6A19, RP11-738O11.13, RARRES2P6, ENPP7, APOA4, IGKV1OR10-1, GAGE2A, RP11-329N22.2, PRAMEF31P, CACYBPP3, SNX18P9, RP11-368M16.5, RP11-486O13.3, RP11-164C12.1, UGT2B17, SERBP1P4,
CRISP1, MRPS21P1, UGT2A3, CLRN3, RHBDF1P1, RP11-166N6.3, RP11-407N17.3, MEP1B, APOB, SI, NTSR2, RP4-809F18.1, ZC2HC1B, RP11-314A15.2, AQP10, OR8B12, AC010646.3, RP11-494M8.1, POLR2MP1, Z83313.1, RPL13P4, CSPG4P3Y, RP11-747H12.3, CTB-23I7.2, CUBNP2,
DPYS, GUCA2B, RBP2, RP11-1094M14.7, FABP1, SMIM24, UTS2, CSPG4P4Y, RP11-290H9.2, ORM1, RP6-159A1.2, C4orf51, GPA33, MYO1A, RP5-837I24.1, AC018892.9, ZNF402P, PPBP, AOC1, TIGD4, DPEP1, KRT8P31, MTATP8P2, RP11-433A19.2, NR0B2,
RP11-402P6.12, RP11-365H23.1, SLC13A2, PAICSP6, AC108059.4, YBX3P1, CKS1BP6, BNIP5, CYP3A4, FGG, CTC-295J13.3, MUC17, VCX, RGS16, BAAT, RHOT1P2, PASD1, CATSPERZ, CBX3P1, RP11-446H18.1, FCAMR, RP11-112J1.1, RCC2P4, CTBP2P7, ALDOB,
DKKL1, SLC28A1, PKDREJ, ALB, ISX, PAICSP4, FOLH1, OC90, RP11-535M15.2, CD300A, OR13C6P, RP4-595K12.2, ARK2C, ZNF511-PRAP1, CYCSP45, RP11-81A1.3, RP11-141P6.1, SOX8, CXorf49, CXorf49B, SNHG32, RP11-566F5.1, MGAM, CPNE6, RP11-146E13.5,
RP11-193H5.7, GLRX3P2, ASPDH, CCNP, KRT18P15, NOP14, U82695.5, C11orf86, BTNL8, RP11-702C7.2, SLC39A5, NHP2P1, CLCA1, TUBA3C, KIR2DS2, TPM3P8, RP11-351E7.2, AC114812.5, SHISA2, MYO7B, BCAP31P1, GAPDHP2, ACE2, RP11-341D18.2, RP11-488L18.3,
RP1-4G17.5, CTD-2012J19.1, DIRC3, MLN, IL12RB2, RP5-875O13.6, APOC3, RP5-916O11.3, SH3GL1P3, WBP1, EIF1P3, CTD-2083E4.5, RP5-1106E3.1, RP11-730G20.2, VDAC1P8, CTA-313A17.2, AC090602.2, RP5-1059H15.1, CH17-140K24.8, GAGE1, HNRNPA1P46, MTTP, IMMTP1, PRPF6, IGHV3OR16-15,
UGT2B7, OLIG1, OR8B1P, FAM163A, CDC5L, RPS10-NUDT3, RP11-77K12.7, ASPSCR1, CTD-2319I12.10, ACTN4P1, SLC4A1, MALRD1, FEM1A, PGM1, AGXT2, CREB3L3, LILRA3, HNRNPA1P43, RP11-38O23.4, NTS, SH2D4B, KRT18P34, ADCY1, AC139103.1, CLEC2L,
MTHFD2P7, RP11-324H7.1, GPX1P1, CTB-60B18.10, SLAMF1, RPL35P1, EFNA2, PYCR2, LA16C-306E5.1, ACRBP, CHGB, RP11-76H14.2, ENTPD8, DNAJB5P1, GAPDHP24, RP3-406A7.5, ZNF541, LDHAP5, PSMA6P2, F8A2, ANKRD26P1, MAGEC1, RP11-45M22.4, RPL18AP2, LAG3,
RP11-1109M24.7, KRT8P11, NHLRC1, SYCE2, NELL1, YY1, CTD-2144E22.11, ASPNAT, XCL1, CFAP251, BICRA, OR52A1, GS1-115G20.2, RP11-305B6.1, SNRPEP4, FMC1-LUC7L2, FOXN4, ZNRF2P1, DPP9, UGT1A5, ITGA10, GAGE12F, GAGE12G, BRD7P2, ACSL5,
RP1-159M24.1, LA16C-60H5.7, EDN3, FGL1, GUCA1B, RP4-635A23.3, AC006014.7, NAPSA, NF1P10, NOP56, AC104534.3, CT476828.11, CT476828.22, GON4L, CYP4F2, TCP10L, PMS2P9, PGK2, AL590762.11, FCGR2A, GGA3, PWWP3B, RP4-785G19.2, GPM6A, SERINC4
